# MSaapapa

Organism: Caenorhabditis elegans
Source: WormBase anatomy annotations

embryonic cell

Genes expressed here (2):
- egl-18 (Putative transcription factor egl-18): WBPaper00004833
- elt-6 (Transcription factor elt-6): WBPaper00040986; WBPaper00004833

Genes expressed here: WBPaper00040986 (4):
attf-4 pal-1 R144.3 rad-54.L2

Genes expressed here: enriched, WBPaper00061340 (299):
adah-1, adr-2, alkb-8, arch-1, ascc-1, asfl-1, asp-4, atg-4.2, axl-1, B0034.1, B0393.5, bath-23, bath-38, bath-42, btb-13, C01A2.1, C01G10.10, C03D6.9, C05A9.2, C05C8.5, C05D10.4, C06B8.7, C08F1.10, C08F1.6, C13F10.6,
C13F10.7, C14B1.2, C14B9.2, C15B12.8, C16C4.18, C24H12.1, C27C12.4, C28H8.8, C33D9.13, C35D10.6, C39E9.8, C40A11.2, C40A11.4, C40A11.6, C41D11.9, C45B11.6, C47D12.4, C48D1.1, C50B8.4, C54E4.4, cab-1, ccep-97, cdc-14, cdc-26, cdc-48.1,
cdl-1, cec-3, ced-11, ced-8, ceh-6, ceh-60, ces-1, cest-17, clec-187, clec-223, col-99, cpg-1, cpn-1, crld-1, ctf-18, cus-2, cya-1, cyb-1, cyn-13, D1022.4, D2030.11, dcp-66, dex-1, dhhc-1, dhhc-10,
dmd-4, dnj-27, dph-1, ect-2, EEED8.2, efn-4, egl-44, egl-46, elp-1, enee-1, enpl-1, ent-6, ercc-1, erh-2, exc-7, F01F1.15, F07B7.8, F08F8.7, F09G2.2, F14B4.1, F14E5.8, F14H3.4, F14H3.6, F20B10.3, F26E4.7,
F26F4.8, F28B4.4, F31D5.6, F35G2.3, F39B2.3, F40D4.17, F40G9.14, F40G9.15, F40G9.5, F40G9.6, F44B9.5, F46C8.3, F46C8.8, F47E1.4, F48E3.6, F53A2.9, F53B3.3, F57G12.1, F59E12.1, fan-1, fbxb-70, fbxb-77, fbxc-25, fbxc-34, fbxc-51,
fbxl-2, fdgt-2, frm-2, fzr-1, gadr-3, gcna-1, gem-4, gfi-3, gip-2, gld-1, glit-1, glo-4, grl-11, ham-1, hda-2, hil-2, hil-3, his-24, his-3, his-31, his-32, his-5, his-57, his-7, hlh-14,
hlh-2, hlh-6, hmg-1.2, hmgs-1, homt-1, hst-2, idpa-1, ify-1, igcm-3, imp-2, inpp-5K, irld-17, irx-1, K01G5.10, K07B1.7, K10D3.4, K10G6.9, K11G12.6, kal-1, kbp-2, klp-19, knl-2, kpc-1, lam-3, let-391,
lgc-27, lin-17, lon-2, M02B7.7, M106.7, M163.1, madf-6, mnk-1, mps-2, ncam-1, nfki-1, nhr-126, nhr-239, nhr-242, nhr-7, npp-16, npp-2, nrd-1, nspb-9, nspe-2, ntl-2.2, par-3, pdi-1, pdi-6, pha-4,
phaf-1, pif-1, plx-2, psmd-9, ptrg-1, puf-11, pygo-1, R04A9.7, R05D3.8, R05H10.3, R07B1.9, R09D1.12, R166.3, rfc-1, rfc-4, rmh-2, rsa-2, sdz-21, sea-2, secs-1, sel-10, set-1, ska-1, skr-19, skr-20,
skr-21, slx-1, smp-1, smrc-1, smu-1, sop-2, spd-2, spe-26, sph-1, srh-171, sto-1, swsn-7, sys-1, T02E9.5, T04D1.2, T12G3.4, T15H9.5, T16A1.10, T18D3.1, T25E4.2, T28A11.22, T28D9.1, taf-6.1, tbc-13, tbc-20,
tbx-33, thk-1, tmed-13, tmem-184, tpxl-1, trul-1, tsp-13, tsp-16, ttr-54, ugt-57, ugt-61, vab-1, ver-3, W01C8.5, W01G7.4, W06D11.2, W09D6.1, W10D9.1, wapl-1, wdr-48, wip-1, Y104H12D.2, Y17G9B.11, Y32B12B.4, Y37B11A.3,
Y39B6A.37, Y39G10AR.16, Y45G5AM.7, Y46G5A.7, Y46G5A.8, Y47G6A.31, Y47H9C.8, Y50D4A.1, Y51H4A.1, Y51H7C.10, Y64G10A.7, Y71F9AL.12, Y75B8A.28, Y82E9BR.1, Y82E9BR.14, Y9D1A.1, zip-4, ZK1320.7, ZK512.1, ZK829.9, ZK836.3, ZK899.2, ztf-11, ztf-16

Identifier: WBbt:0006323
Parent terms: is a embryonic cell
